Organism: Bos taurus
Source: Gene Ontology annotations
Aspect: biological process
Evidence codes: ISS sequence or structural similarity

Genes annotated directly (1):
- DMTN (dematin actin binding protein): involved in, ISS

GO term: negative regulation of peptidyl-serine phosphorylation
Any process that stops, prevents, or reduces the frequency, rate or extent of the phosphorylation of peptidyl-serine.
Identifier: GO:0033137
Parent terms: is a negative regulation of protein phosphorylation; is a regulation of peptidyl-serine phosphorylation
Regulates: negatively regulates peptidyl-serine phosphorylation
